Organism: Rattus norvegicus
Source: miEAA, GO Annotations indirect mature

microRNAs (1):
rno-miR-338-3p

microRNA set: cyclin D3-CDK4 complex (GO:0097130)
